# Chronic skin ulcer

Organism: Homo sapiens
Source: Enrichr library DisGeNET
Set type: genes associated with a disease
Resource: https://www.disgenet.org

Genes (9):
CCHCR1 CCRL2 CSF2 DCN EIF2AK1 MMP2 PDGFA PDGFRA TNF
